# Single cell expression cluster 52: Glandular & Luminal cells - Estrogen-regulated epithelial secretion

Organism: Homo sapiens
Source: Human Protein Atlas

Genes (120):
ADAMTS8, ALCAM, ANAPC4, APOL2, APOL4, ARHGEF35, ASRGL1, ATF3, BHLHE40, BRF2, CCHCR1, CDKN2AIP, CDR2L, CDSN, CHRNA9, CITED4, CLBA1, CLDN22, CNDP2, CNOT11, CYP26A1, DLX5, DMRTA1, DNAJC15, ELP3,
EMX2, ENPP3, ENSG00000267748, ENSG00000273088, ENSG00000288520, ENSG00000288637, ESR1, FOXJ3, FSBP, GABRP, GDA, GMNN, HGD, HMGCR, HOXB2, HOXB4, HOXB5, HOXB6, IL17REL, IL20RA, INTS2, KCNG3, LPAR3, LRRC41, LURAP1,
MAFF, MAFIP, MARK1, MCCC2, MMP26, MNMIP1, MSX1, MT1F, MT1G, MT1H, MT1HL1, MYO10, NXNL2, OR5AU1, P3R3URF-PIK3R3, PAF1, PAPSS1, PAX2, PHF8, PLLP, POMGNT1, POU5F1B, PRXL2A, PSAT1, PSORS1C2,
PTGS1, RAD54L, RAI2, RANBP17, RARS1, RASSF10, RIPK4, RNASET2, RNF183, RNF8, RXFP1, SCGB1D2, SCGB1D4, SCGB2A1, SERPINA5, SFI1, SH3YL1, SIX4, SLC25A1, SLC25A25, SLC30A2, SMG5, SOX17, STX18, SUCLA2,
SULT1E1, TAF4B, TAF8, THAP4, TMEM101, TMEM184B, TRMT44, TSC2, TSPAN12, TTLL8, TXNDC16, UGT2B7, URGCP-MRPS24, VTCN1, WDR77, ZBTB2, ZNF320, ZNF408, ZNF880, ZW10
